Organism: Homo sapiens
Source: DoRothEA, low-confidence levels D and E
Confidence scale: A (highest, curated) to E (lowest, predicted from motifs or co-expression)

Confidence E, positive mode of regulation (250):
AADAT, AASDH, ABRAXAS1, ALAD, ALG10B, ALKBH8, AMOT, APOBEC3G, ARHGAP12, ARL6, ARPIN, ATF7IP, ATL1, B3GALNT1, BAG3, BBS10, BICRAL, BRD3OS, C17orf75, C2CD5, C2orf81, C3orf18, C9orf85, CC2D2A, CCDC112,
CCDC121, CCDC170, CCDC171, CCDC191, CCDC89, CDON, CEP126, CEP162, CEP89, CETN3, CFAP418, CHM, CNPY4, COG6, COX15, CPAP, CPS1, CROT, CSRNP3, CTPS2, CYP2U1, DCLRE1A, DEMA1, DET1, DHFR2,
DLG3, DMXL2, DNAAF11, DNAI4, DPY19L4, DRC9, DSCC1, DUSP19, DYNC2H1, DZIP3, EFCAB7, EHBP1, ELMOD2, ENPP3, ERI2, ERLIN2, ETFBKMT, EVC, EXD2, EXTL2, FAIM, FAM149B1, FAM161B, FAM217B, FAXDC2,
FBXL4, FBXO48, FMO4, FPGT, FREM1, GALM, GALNT11, GLCE, GLT8D1, GPRASP2, GSDME, HACD4, HDHD2, HFE, HLTF, HNMT, IFIT1, IFT70A, IFT70B, IFT80, IMPACT, IRAK1BP1, ITFG2, ITPKC, KAT6B,
KBTBD6, KBTBD7, KCTD1, KLHDC10, KLLN, LANCL1, LDAH, LIAS, LRP11, LRRC34, LRRCC1, LYRM7, LZTFL1, MAP10, MAPKAPK2, MATN2, MBLAC2, METTL25, METTL6, MKS1, MNS1, MSH2, MTBP, MTX3, NBPF1,
NBPF3, NEK11, NFKBIB, NHLRC3, NME5, NMNAT3, NTPCR, NUDT6, OSGEPL1, PATZ1, PBX1, PCDHB14, PCYOX1L, PHC2, PIP4K2B, PLA2G12A, PMS1, PMS2, POC5, POLI, PTCD2, PTPRA, RAD51D, RAG1, RBM43,
RCBTB2, RMDN1, RMND1, RNASEL, RNF170, RPGRIP1L, RWDD2B, SALL2, SAMD9, SAMD9L, SAXO6, SCAI, SCRN3, SEMA4F, SETDB2, SGO2, SKP2, SLC24A1, SLC25A40, SLC2A10, SLC35A5, SLC39A10, SLC46A1, SLF2, SMARCA2,
SMARCAL1, SMC2, SNUPN, SPAG8, SPATA17, SPATA6, SPATA7, SPEF2, SPIN3, SPMIP4, TBC1D5, TBC1D8B, TCEANC, TCEANC2, TCTN2, TFCP2, THNSL1, TK2, TLR3, TMEM14A, TMEM218, TMEM254, TMEM268, TMLHE, TNS3,
TOGARAM1, TRAM1L1, TRERF1, TRIM6, TRIM68, TRUB1, TSGA10, TTC8, TTLL1, VMA22, VPS41, VWA8, WDR17, WDR31, WDR35, ZBTB14, ZC2HC1A, ZC4H2, ZFP14, ZFP64, ZFP90, ZKSCAN3, ZKSCAN4, ZKSCAN7, ZNF174,
ZNF214, ZNF25, ZNF268, ZNF280D, ZNF311, ZNF396, ZNF425, ZNF491, ZNF501, ZNF569, ZNF599, ZNF607, ZNF616, ZNF618, ZNF624, ZNF662, ZNF737, ZNF776, ZNF780A, ZNF788P, ZNF790, ZNF85, ZSCAN12, ZSCAN26, ZXDA

Transcription factor: ZNF391 (zinc finger protein 391)
